Organism: Homo sapiens
Source: KEA3, GTEx.coexp library
Content: genes co-expressed with the kinase across GTEx samples

Co-expressed genes (300):
ABCC3, ABO, ACE2, ACSL5, ADTRP, AGR3, AKR1A1, AKR1C3, AKR7L, ALDH18A1, ALPI, AMN, ANKRD40CL, ANKS4B, ANPEP, AOC1, AP1M2, APH1A, APOA4, APOBEC1, APPL2, ARHGAP18, ARHGEF16, ARHGEF28, ARRDC1,
ARSD, ATOH1, ATP1A1, B3GALT5, B3GNT3, B3GNT7, B4GALT1, BAIAP2L1, BAIAP2L2, BCL2L15, BMP2, BTNL3, C11orf86, C1orf210, C3orf85, C9orf152, CA13, CAPN13, CAPN2, CAPN9, CARD10, CASP7, CCDC68, CD164, CD2AP,
CD46, CDC42EP1, CDH1, CDH17, CDHR2, CDHR5, CEACAM18, CES2, CGN, CHP1, CHST5, CLDN15, CLDN23, CLDN3, CLDN7, CLRN3, CNDP2, COASY, CORO1B, CORO2A, CPO, CRB3, CTNND1, CYP2S1, CYP3A5,
DGAT1, DNM2, DPEP1, DQX1, DSG2, ELMO3, ENPEP, ENTPD8, EPCAM, EPHB4, EPRS1, EPS8L3, ERBB3, ERN1, EZR, F11R, FABP2, FAM151A, FAM3B, FMO5, FUCA2, GALNT3, GIPC2, GLOD5, GPR39,
GUCA2A, GUCA2B, GUCY2C, HDHD3, HECTD3, HHLA2, HKDC1, HNF4G, IHH, INAVA, ISX, KCNK5, KDF1, KIF13B, KRT18, KRT19, KRT8, KRTCAP3, LAMB3, LDLR, LINC00479, LINC00974, LINC01133, LINC02000, LINC02313,
LIPH, LLGL2, LPCAT3, LRATD2, LRRC19, LRRC31, LRRC59, LSR, MALRD1, MAOA, MARVELD2, MARVELD3, MEP1A, MEP1B, MGAT4B, MIR429, MISP, MOGS, MPDU1, MROH3P, MS4A10, MS4A8, MST1R, MUC1, MUC13,
MUC17, MUC2, MUC3A, MVP, MYL12B, MYO1A, MYO5B, MYO7B, MYRFL, NAALADL1, NBPF7P, NECTIN2, NHERF4, NHSL3, NOSTRIN, OCLN, P2RY4, P4HB, PAPSS2, PAQR5, PARD6B, PCDH1, PDCD4, PEPD, PGCKA1,
PHETA1, PHGR1, PIGO, PIM3, PLA2G10, PLAAT2, PLCB3, PLEKHG6, PLS1, PPP1R15B, PRELID2, PRKAB1, PRR15, PRR15L, PRSS8, PTGR1, PTPRF, PTPRH, RAB11FIP1, RAB17, RASEF, RASSF6, RBM47, RBP2, REG4,
REP15, RER1, RETSAT, RHPN2, RNPEP, RRBP1, SACK1E, SCAMP2, SCIN, SCNN1A, SCNN1G, SDCBP2, SELENOP, SELENOS, SERINC2, SH2D4A, SH3YL1, SHPK, SI, SIDT2, SLC10A2, SLC13A1, SLC13A2, SLC15A1, SLC17A8,
SLC1A1, SLC23A1, SLC25A5, SLC28A2, SLC35A3, SLC35D2, SLC35G1, SLC37A1, SLC39A4, SLC39A7, SLC3A1, SLC44A3, SLC44A4, SLC50A1, SLC51B, SLC5A1, SLC5A9, SLC6A19, SLC7A9, SLC9A3, SMIM22, SMIM24, SMIM31, SMPDL3A, SMPDL3B,
SPINT1-AS1, SRSF6, ST14, STX19, STYK1, SURF4, TBX10, TJP3, TM4SF20, TM6SF2, TM9SF1, TM9SF2, TM9SF3, TMBIM1, TMBIM6, TMC4, TMC5, TMCO1, TMEM139, TMEM171, TMEM238, TMEM253, TMEM37, TMEM41A, TMEM41B,
TMEM45B, TMEM59, TMEM87B, TMEM92, TMEM98, TMIGD1, TMPRSS2, TP53I3, TRAF4, TREH, TRPM5, TSPAN8, TUBAL3, UBXN4, UGT2A3, USH1C, VAMP8, VDR, VIL1, VILL, VSIG10, VWA2, XPNPEP2, ZNF69, ZZEF1

Kinase: SGK1 (serum/glucocorticoid regulated kinase 1)
